Organism: Schizosaccharomyces pombe
Source: Gene Ontology annotations
Aspect: molecular function
Evidence codes: ISO sequence orthology

Genes annotated directly (1):
- SPOM_SPBPJ4664.05 (uncharacterized protein): enables, ISO

GO term: FAHFA hydrolase activity
Catalysis of the hydrolysis of the ester bond in a fatty acid ester of a hydroxy fatty acid (FAHFA), yielding a free fatty acid and a hydroxy fatty acid. FAHFAs are a class of endogenous bioactive signaling lipids in which a fatty acid is esterified to a hydroxyl group on a second fatty acid backbone.
Identifier: GO:0120573
Synonyms: fatty-acid ester of hydroxy-fatty-acid hydrolase activity
Parent terms: is a carboxylic ester hydrolase activity
